Relations of Homo sapiens SETBP1 in curated interaction databases, through Pathway Commons

SETBP1 interacts with APP (BioGRID) [PMID 21832049]; DENND11 (BioGRID) [PMID 25416956]; H2BC9 (IntAct/BioGRID) [PMID 30021884]; HNRNPL (BioGRID) [PMID 28611215]; LRRC37A11P (BioGRID) [PMID 25416956]; NEK4 (IntAct/BioGRID) [PMID 25798074]; PLEKHF2 (IntAct/BioGRID) [PMID 25416956, 32296183]; PPP2CA (BioGRID) [PMID 25306901]; SET (BioGRID) [PMID 11231286]; SPANXA1 (IntAct/BioGRID) [PMID 25416956, 32296183]; SPANXA2 (IntAct/BioGRID) [PMID 25416956, 32296183]; SPANXC (IntAct/BioGRID) [PMID 25416956]; SPANXD (IntAct/BioGRID) [PMID 25416956, 32296183]; SUMO1P1 (IntAct/BioGRID) [PMID 25416956]; UBE2I (BioGRID) [PMID 25416956, 32296183]; VIRMA (BioGRID) [PMID 29507755]; XAGE1A (IntAct/BioGRID) [PMID 25416956]; XAGE1B (IntAct/BioGRID) [PMID 25416956]; YAF2 (IntAct/BioGRID) [PMID 25416956]; ZFP36L2 (BioGRID) [PMID 29449217]; ZMYND11 (IntAct) [PMID 35044719].